GO term: bicarbonate channel activity
Species: Mus musculus
Database: Gene Ontology annotations
Description: Enables the energy-independent facilitated diffusion of bicarbonate through a transmembrane aqueous pore or channel.
Identifier: GO:0160133
Synonyms: hydrogencarbonate channel activity
Parent terms: is a bicarbonate transmembrane transporter activity; is a channel activity
Aspect: molecular function
Evidence codes: IDA direct assay; IEA electronic annotation; IMP mutant phenotype; ISO sequence orthology; ISS sequence or structural similarity

Genes annotated directly (2):
- Best1 (bestrophin 1): enables, ISS; IEA; ISO
- Best2 (bestrophin 2): enables, IDA PMID:18400985; IMP (occurs in goblet cell; part of colon) PMID:20407206; ISO
